# NONHSAG043313

Organism: Homo sapiens
Source: miEAA, NPInter mature

microRNAs (11):
hsa-miR-132-3p, hsa-miR-28-3p, hsa-miR-6866-3p, hsa-miR-204-3p, hsa-miR-532-3p, hsa-miR-4262, hsa-miR-371a-3p, hsa-miR-211-3p, hsa-miR-212-5p, hsa-miR-181b-3p, hsa-miR-543
